Compound: HARMINE
Species: Homo sapiens
Database: DSigDB
Evidence: PubChem bioassay activity

Targets (7):
- ALDH1A1 (aldehyde dehydrogenase 1 family member A1): Potency 5.6234 uM
- CLK1 (CDC like kinase 1): AC50_uM 0.0116 uM; AC50_uM 0.023 uM
- CLK4 (CDC like kinase 4): Potency 0.0671 uM
- CYP1A2 (cytochrome P450 family 1 subfamily A member 2)
- CYP3A4 (cytochrome P450 family 3 subfamily A member 4): Potency 15.8489 uM
- NFE2L2 (NFE2 like bZIP transcription factor 2): Potency 23.1093 uM
- TDP1 (tyrosyl-DNA phosphodiesterase 1): Potency 9.4411 uM; Potency 11.5821 uM; Potency 11.8856 uM; Potency 12.5893 uM
